CCDC62 (Homo sapiens): relations recorded in curated interaction databases

CCDC62 interacts with CFTR (IntAct) [PMID 29924966]; CIT (BioGRID) [PMID 31586073]; DDX39A (BioGRID) [PMID 32393512]; ESR2 (IntAct) [PMID 19126643]; PLEC (IntAct/BioGRID) [PMID 30021884]; SDHA (IntAct/BioGRID) [PMID 30021884].